# Joubert syndrome 7

Organism: Homo sapiens
Source: GenCC gene-disease validity submissions

Genes (1):
- RPGRIP1L (RPGRIP1 like): strong (autosomal recessive, Labcorp Genetics (formerly Invitae)) PMID:17558409 PMID:21866095

Identifier: MONDO:0012694
